cleavage furrow formation
Dictyostelium discoideum, Gene Ontology annotations

Generation of the cleavage furrow, a shallow groove in the cell surface near the old metaphase plate that marks the site of cytokinesis. This process includes the recruitment and localized activation of signals such as RhoA at the site of the future furrow to ensure that furrowing initiates at the correct site in the cell.

Identifier: GO:0036089
Parent terms: is a cytokinetic process; is a plasma membrane invagination; part of cytoskeleton-dependent cytokinesis
Child terms with annotated genes: mitotic cleavage furrow formation (2)
Aspect: biological process
Evidence codes: IMP mutant phenotype

Genes annotated directly (2):
- ctxA (actin binding protein): involved in, IMP PMID:9927418
- sepA (armadillo repeat-containing protein): acts upstream of or within, IMP PMID:19479821

Further genes annotated to more specific terms (2):
- corA (WD-40 repeat-containing protein)
- DAip1 (WD40 repeat-containing protein)
